# Li-Fraumeni syndrome 2

Organism: Caenorhabditis elegans
Source: Alliance of Genome Resources disease annotations
Evidence codes: IEA electronic annotation

A Li-Fraumeni syndrome that has material basis in heterozygous mutation in the CHEK2 gene on chromosome 22q12.1.

Associated genes (2):
- chk-2 (Serine/threonine-protein kinase chk-2): implicated via orthology, IEA based on CHEK2 (Hsa)
- chkr-2 (non-specific serine/threonine protein kinase): implicated via orthology, IEA based on CHEK2 (Hsa)

Identifier: DOID:0111504
Synonyms: cancer predisposition syndrome, CHEK2-related; LFS2; TPDS4; tumor predisposition syndrome 4; tumor predisposition syndrome 4, breast/prostate/colorectal
Parent terms: is a Li-Fraumeni syndrome; is a Tumor Predisposition Syndrome
